TAF9B (Homo sapiens): relations recorded in curated interaction databases

TAF9B interacts with APP (BioGRID) [PMID 21832049]; AR (BioGRID) [PMID 33640491]; ATXN7 (IntAct/BioGRID) [PMID 24981860]; ATXN7L2 (BioGRID) [PMID 24981860]; ATXN7L3 (IntAct/BioGRID) [PMID 24981860, 26186194, 27601583, 28514442, 33961781]; BRD2 (BioGRID) [PMID 31753913]; BRD3 (BioGRID) [PMID 30554943, 31753913]; CBX3 (BioGRID) [PMID 34079125]; CDK8 (IntAct) [PMID 29568061]; CHD8 (IntAct/BioGRID) [PMID 26949739]; CIT (BioGRID) [PMID 31586073]; CUL3 (IntAct/BioGRID) [PMID 26949739]; DDA1 (BioGRID) [PMID 37689310]; DHX40 (BioGRID) [PMID 34079125]; DR1 (BioGRID) [PMID 24981860]; DRAP1 (IntAct/BioGRID/HPRD) [PMID 16189514, 25416956, 32296183]; EDC4 (BioGRID) [PMID 24981860]; ENY2 (BioGRID) [PMID 24981860, 35271311]; ESR2 (BioGRID) [PMID 29509190]; EWSR1 (BioGRID) [PMID 24999758]; FBLN5 (BioGRID) [PMID 33961781]; FBXO7 (BioGRID) [PMID 27503909]; FEV (IntAct/BioGRID) [PMID 35140242]; FMR1 (IntAct/BioGRID) [PMID 26949739]; H3-4 (BioGRID) [PMID 17884155, 20850016].
TAF9B interacts with H4C1 (BioGRID) [PMID 30804502]; H4C11 (BioGRID) [PMID 30804502]; H4C12 (BioGRID) [PMID 30804502]; H4C13 (BioGRID) [PMID 30804502]; H4C14 (BioGRID) [PMID 30804502]; H4C15 (BioGRID) [PMID 30804502]; H4C16 (BioGRID) [PMID 30804502]; H4C2 (BioGRID) [PMID 30804502]; H4C3 (BioGRID) [PMID 30804502]; H4C4 (BioGRID) [PMID 30804502]; H4C5 (BioGRID) [PMID 30804502]; H4C6 (BioGRID) [PMID 30804502]; H4C8 (BioGRID) [PMID 30804502]; H4C9 (BioGRID) [PMID 30804502]; HFE (BioGRID) [PMID 33961781]; HNF4A (IntAct/BioGRID) [PMID 35140242]; HS1BP3 (BioGRID) [PMID 33961781]; KAT14 (BioGRID) [PMID 24981860]; KAT2A (BioGRID) [PMID 15899866, 24981860, 31753913]; KAT2B (BioGRID) [PMID 24981860, 31753913]; KLF3 (IntAct/BioGRID) [PMID 35140242]; KLF6 (IntAct/BioGRID) [PMID 35140242]; KLF8 (IntAct/BioGRID) [PMID 35140242]; KPNA1 (BioGRID) [PMID 33961781]; LDLRAD1 (BioGRID) [PMID 33961781].
TAF9B interacts with MAD2L1 (BioGRID) [PMID 33961781]; MAGEA9 (BioGRID) [PMID 33961781]; MAGEA9B (BioGRID) [PMID 33961781]; MBIP (BioGRID) [PMID 24981860]; MED19 (BioGRID) [PMID 35271311]; MED9 (BioGRID) [PMID 35271311]; MKI67 (IntAct/BioGRID) [PMID 26949251]; MPP1 (IntAct/BioGRID) [PMID 26496610]; MYC (IntAct/BioGRID) [PMID 30415952, 35140242]; MYCN (BioGRID) [PMID 35013218]; NR2C2 (BioGRID) [PMID 30463901]; NUP43 (BioGRID) [PMID 37689310]; PCDH20 (IntAct/BioGRID) [PMID 28514442, 33961781]; PCDHGC4 (BioGRID) [PMID 33961781]; PIP (BioGRID) [PMID 33961781]; POLR1G (BioGRID) [PMID 34079125]; PRAMEF9 (BioGRID) [PMID 33961781]; RECQL4 (BioGRID) [PMID 29229926]; RFC4 (IntAct/BioGRID) [PMID 28514442, 33961781]; RNPS1 (BioGRID) [PMID 33961781]; RUNX1T1 (IntAct/BioGRID/HPRD) [PMID 16189514]; SF3B3 (BioGRID) [PMID 35271311]; SF3B5 (BioGRID) [PMID 35271311]; SGF29 (IntAct/BioGRID) [PMID 24981860, 26186194, 28514442, 33961781]; SNRNP40 (BioGRID) [PMID 37689310].
TAF9B interacts with SPATA25 (BioGRID) [PMID 33961781]; SS18L1 (IntAct/BioGRID) [PMID 20211142]; SUPT20H (BioGRID) [PMID 24981860, 33961781]; SUPT3H (BioGRID) [PMID 24981860]; SUPT7L (BioGRID) [PMID 24981860]; TADA1 (IntAct/BioGRID) [PMID 24981860, 26186194, 28514442, 33961781]; TADA2A (BioGRID) [PMID 24981860]; TADA2B (IntAct/BioGRID) [PMID 24981860, 26186194, 28514442, 33961781]; TADA3 (IntAct/BioGRID) [PMID 24981860, 26186194, 28514442, 33961781]; TAF1 (BioGRID) [PMID 15899866, 22939629, 29111974, 35271311]; TAF10 (BioGRID) [PMID 17643375, 24981860]; TAF11 (BioGRID) [PMID 29111974]; TAF12 (BioGRID) [PMID 24981860, 33961781, 35271311]; TAF13 (BioGRID) [PMID 17643375]; TAF1L (BioGRID) [PMID 22939629]; TAF3 (BioGRID) [PMID 33961781]; TAF4 (BioGRID) [PMID 22939629, 26344197]; TAF5 (BioGRID) [PMID 15899866, 26344197]; TAF5L (IntAct/BioGRID) [PMID 24981860, 26186194, 28514442, 33961781]; TAF6 (BioGRID) [PMID 15899866, 22939629, 26344197]; TAF6L (IntAct/BioGRID) [PMID 24981860, 25416956, 28514442, 32296183, 33961781]; TAF7 (BioGRID) [PMID 15899866, 29111974]; TAF7L (IntAct/BioGRID) [PMID 28514442, 33961781]; TAF8 (IntAct/BioGRID) [PMID 26186194, 28514442, 33961781]; TAF9 (BioGRID) [PMID 15899866, 24981860].
TAF9B interacts with TBP (BioGRID) [PMID 15899866, 35271311]; TERF2IP (BioGRID) [PMID 34079125]; TIPARP (BioGRID) [PMID 35439318]; TP53 (IntAct/HPRD) [PMID 7761466, 31511497]; TRIM15 (IntAct/BioGRID) [PMID 20211142]; TRRAP (BioGRID) [PMID 15899866, 24981860, 35271311]; USP22 (BioGRID) [PMID 18206973, 24981860, 35271311]; USP27X (BioGRID) [PMID 24981860]; USP37 (BioGRID) [PMID 26299517]; USP51 (BioGRID) [PMID 24981860]; WDR37 (BioGRID) [PMID 24981860]; YEATS2 (BioGRID) [PMID 24981860]; YY1 (IntAct/BioGRID) [PMID 35140242]; ZCCHC10 (BioGRID) [PMID 33961781]; ZXDB (BioGRID) [PMID 33961781]; ZZZ3 (BioGRID) [PMID 24981860].
TAF9B is in a complex with ADA (CORUM) [PMID 26468280]; ATXN7 (CORUM) [PMID 15899866]; ATXN7L1 (CORUM) [PMID 26468280]; ATXN7L2 (CORUM) [PMID 26468280]; ATXN7L3 (CORUM) [PMID 18206973, 26468280]; KAT2A (CORUM) [PMID 15899866, 18206973, 26468280]; SF3B3 (CORUM) [PMID 15899866]; SGF29 (CORUM) [PMID 26468280]; SUPT20H (CORUM) [PMID 26468280]; SUPT3H (CORUM) [PMID 15899866, 26468280]; SUPT7L (CORUM) [PMID 26468280]; TADA2B (CORUM) [PMID 18206973, 26468280]; TADA3 (CORUM) [PMID 15899866, 18206973, 26468280]; TAF1 (CORUM) [PMID 15899866]; TAF10 (CORUM) [PMID 15899866, 18206973, 26468280]; TAF11 (CORUM) [PMID 15899866]; TAF12 (CORUM) [PMID 15899866, 26468280]; TAF13 (CORUM) [PMID 15899866]; TAF2 (CORUM) [PMID 15899866]; TAF4 (CORUM) [PMID 15899866]; TAF5 (CORUM) [PMID 15899866]; TAF5L (CORUM) [PMID 15899866, 26468280]; TAF6 (CORUM) [PMID 15899866]; TAF6L (CORUM) [PMID 15899866, 26468280]; TAF7 (CORUM) [PMID 15899866].
TAF9B is in a complex with TAF9 (CORUM) [PMID 15899866, 26468280]; TBP (CORUM) [PMID 15899866]; TRRAP (CORUM) [PMID 15899866, 18206973, 26468280]; USP22 (CORUM) [PMID 18206973, 26468280].